# RXRG

Organism: Homo sapiens
Source: Harmonizome dataset Pathway Commons Protein-Protein Interactions
Set type: interacting protein
Association: protein-protein associations from low-throughput or high-throughput protein-protein interaction data
Measurement: association by data aggregation

retinoid X receptor, gamma. This gene encodes a member of the retinoid X receptor (RXR) family of nuclear receptors which are involved in mediating the antiproliferative effects of retinoic acid (RA). This receptor forms dimers with the retinoic acid, thyroid hormone, and vitamin D receptors, increasing both DNA binding and transcriptional function on their respective response elements. This gene is expressed at significantly lower levels in non-small cell lung cancer cells. Alternatively spliced transcript variants have been described. [provided by RefSeq, Jun 2010] (NCBI Entrez Gene Database, 6258)

Genes (41):
NR1H3, CEBPZ, PRKCA, PPARG, MYC, THRA, NR1I2, HOXD4, MAPK3, NR4A1, SRF, CAMK2B, NR1H4, ZNF148, RPS6KB1, PPARA, DCK, CUL1, RPAP2, PPARD, CREBBP, CHGB, UBC, VDR, THRB,
NCOA6, PRKCG, RARG, PNO1, MAP4, NR1H2, LRSAM1, RARA, NCOR2, ITGB3BP, TAF1, NR0B2, AJUBA, MAPK1, AKT1, RARB

Link: http://www.ncbi.nlm.nih.gov/gene/6258
